microRNA set: GO0006884 cell volume homeostasis
Species: Mus musculus
Database: miEAA, miRWalk GO mature

microRNAs (4):
mmu-miR-297a-5p, mmu-miR-324-3p, mmu-miR-541-5p, mmu-miR-758-3p
